Organism: Xenopus tropicalis
Source: Gene Ontology annotations
Aspect: cellular component
Evidence codes: IBA biological aspect of ancestor; IEA electronic annotation; ISS sequence or structural similarity

Genes annotated directly (4):
- spc24: part of, ISS
- ndc80: part of, IEA; ISS; IBA
- spc25: part of, IEA; ISS; IBA
- nuf2: part of, IEA

GO term: Ndc80 complex
An essential outer kinetochore complex involved in the attachment of microtubule ends to the chromosomes during mitosis.
Identifier: GO:0031262
Synonyms: Nuf2-Ndc80 complex
Parent terms: is a protein-containing complex; part of outer kinetochore
